# N-(4-sulfamoylphenyl)acetamide

Organism: Homo sapiens
Source: Probes & Drugs

Targets (6):
- CA1 (carbonic anhydrase 1): biochemical pActivity 4.67
- CA4 (carbonic anhydrase 4): biochemical pActivity 5.55
- CA5A (carbonic anhydrase 5A): biochemical pActivity 6.67
- CA9 (carbonic anhydrase 9): biochemical pActivity 6.87
- CA12 (carbonic anhydrase 12): biochemical pActivity 7.31
- CA2 (carbonic anhydrase 2): biochemical pActivity 6.61
